# ILIMAQUINONE

Organism: Homo sapiens
Source: Probes & Drugs

Targets (4):
- AHCY (adenosylhomocysteinase): biochemical pActivity 4.4
- POLB (DNA polymerase beta): biochemical pActivity 4.34
- CDC25B (cell division cycle 25B): biochemical pActivity 4.04
- CETP (cholesteryl ester transfer protein): biochemical pActivity 4.0
